Transcription factor: MYF6 (myogenic factor 6)
Species: Homo sapiens
Database: ChEA3 tissue library, upper GI
Content: genes co-expressed with the factor in samples of this tissue

Co-expressed genes (300):
ATP5PDP3 MYF5 MYL11 ISCUP1 RP5-1033H2.1 SLN RP11-329A14.2 KRTAP7-1 RPL35AP22 OR5W2 RP11-342M3.2 MYL1 DDX6P1 KNOP1P1 AIFM1P1 RBMY2KP OR9G2P MYL2 OR5B17 OR5BN2P NT5C1A CTC-461H2.2 FITM1 PRELID3BP3 OR4A8
RP11-118D22.3 RP11-108F13.2 MRPL57P6 AP000648.3 RP11-63K6.5 MORF4L1P6 KRTAP10-4 TNNC2 CSRP3 FRG2MP AWAT2 RPL7P40 YWHABP1 OR5L1 RP11-864N7.1 NDUFB2P1 AP000860.2 RP11-109E12.4 OR8G7P NTF6G ACTA1 RP11-338C15.2 RPL23AP80 KLHL41 MTCO1P49
ZNF736P12Y MED28P6 RP11-715F3.1 AC008173.1 MLLT10P2 COX6A2 SUMO2P19 RP11-384B12.3 OR9A2 MYMK AC144838.3 MTCO3P35 CH17-53B9.4 RP11-408E5.4 NDUFA3P6 AGPAT5P1 RP11-551G24.2 RP13-580B18.2 ADRA1D RP11-453D21.1 CTD-3020H12.3 OR52A4P FSCB MTCO2P6 AC010086.1
NIP7P2 CTB-88F18.4 CIB3 ZMYND19P1 RPL23AP54 OR7E108P TNNI2 RP11-96F8.1 AC114760.1 RBMY2GP AKAP4 RP11-420H19.2 RP11-598F17.2 SNRPGP10 AF146191.6 AC074338.4 PRY PRY2 KRT18P26 CTD-2139B15.1 MYBPH RBPJP6 RP1-37N7.7 COX5BP6 RP11-424E7.3
AC115115.4 MTCO3P30 AC092568.1 BECN1P2 RP4-590F24.1 AC112229.6 CKM RP11-366M4.18 EEF1DP8 RP11-449J3.3 RAPSN OR7H1P PGLYRP2 CLUHP1 DEFB131A RP11-810P12.6 RP11-476I15.6 XIRP2 RANP5 RD3L RP11-205A8.3 GAPDHP14 AC013286.1 RP11-529A4.16 HSPA8P13
AC140725.8 XKRY RP13-644M16.3 RP11-119H12.3 RP11-114M5.1 TNNC1 RP3-437C15.2 RP11-1058G23.1 GTF3AP1 SMIM17 RP1-209B5.2 COX6CP1 TPMTP3 IL9RP4 TRDN MTND5P32 OR7E15P OR10J5 PPIAP27 TP53TG3E ELSPBP1 TNNT1 PRAMEF9 TRGV7 RP11-359M6.2
RP11-676F20.2 RP11-132J14.3 AE000661.36 RP11-30K9.7 RP11-166N6.3 SLC9B1P3 OR1J2 TTC24 KLHL40 MYOZ2 BNIP3P34 RP11-339A11.3 RP11-129O7.2 CTD-2619J13.1 PPDPFL ARF4P1 RP11-767C6.1 EEF1GP3 AC009517.2 GOLGA2P3Y RP1-197J16.1 RP11-342F21.1 RP11-316M21.9 OR10A2 POPDC3
RP11-85D18.1 NPM1P28 ALLC VGLL2 XKRYP7 RP11-536C10.14 RP11-184B22.2 AGGF1P4 RP1-91J24.1 MTND6P9 ARL2BPP5 SLC4A10 RP13-444K19.1 SSR4P1 VN1R76P ACTR3BP2 RP11-738O11.9 MTND4P33 EIF4EP4 OR7E43P TNNI1 CTC-422A18.2 RP11-640N20.9 RPS23P6 OR4C4P
USP17L15 CCDC34P1 RPL5P32 U82695.9 TBX15 MRPL40P1 RP11-462D18.2 MPL IGLV3-2 FCAMR ACTN2 CALML6 CTD-2571L23.9 AE000658.30 AREG DNTT ATP5PDP2 MYL3 TUBB8P2 CH17-472G23.1 SAR1A RP11-26F2.2 CH17-184J24.5 RP11-323I15.3 OR2AP1
SMTNL1 RP11-114M5.3 PRAMEF30P EOMES GAPDHP45 RPS20P10 KRT8P35 CHRND PSG10P MFAP5 RP11-556G22.1 SNX19P1 TRPC6P1 MTCO1P19 OR8C1P MT1HL1 APCDD1L ACTC1 RP11-732A19.1 MRPL57P7 NLRP13 TREHP1 RP3-425P12.4 AC007204.3 AP000275.64
RPL21P24 CTA-246H3.11 KRTAP1-3 ZBTB8OSP2 CTD-2272G21.1 RP11-367H5.8 HJV NEUROD6 OR4A40P SLC25A5P4 OR2AT1P ANGPTL5 AC006987.4 AC009474.1 RP11-655G22.2 CES5A OPALIN FABP5P4 OXT TRAV8-6 EXOSC3P2 RP5-1132H15.3 SLC25A36P1 PARD6B EIF4E2P2
CYP4A22 CACNG1 AL356585.1 AL356585.2 UTS2R B3GNTL1P1 RP4-680D5.4 CHRNA4 MTND2P4 RPS3AP35 RP5-930J4.5 RP11-401F2.2 FOXG1 AZU1P1 AC006153.3 RP11-28P17.3 GVINP2 TNNT3 IGHV1-67 TDRD15 CCL26 RP11-434D2.8 KIR2DS2 OR2Z1 TPT1P12
